Transcription factor: ZNF280D (zinc finger protein 280D)
Species: Homo sapiens
Database: ChEA3 tissue library, brain
Content: genes co-expressed with the factor in samples of this tissue

Co-expressed genes (300):
RPA3, ARMC8, DPY30, STPG3, RP11-302K17.3, RAMAC, GNL3L, MTND4P16, RP11-351O1.4, GARIN2, KLHL24, MSANTD4, AL023806.1, SERF1A, RBIS, AC006042.8, RP11-20I23.3, FRG1HP, XAF1, NR2E1, ACSS3, TMEM212, WDR47, FRK, MCF2L2,
UGGT2, ADAM32, SULT1B1, CFAP69, MIPOL1, KYNU, KPNA5, RP3-520B18.1, AK9, TRAPPC3L, ASTN2, MBD5, RP11-259P15.4, FAM241A, RPAP2, WDPCP, PTPN4, NXNL2, SHISA9, KCNV1, TMEM45A, CFLAR, NOPCHAP1, FSIP2, KCNE4,
ATP10B, TBC1D8B, FAM228B, CABP4, ANKRD36C, ANKRD36, CYSLTR1, ACOT11, NEDD4, EVI5, ZNF519, MEIOB, ZNF471, TIGD1, INTU, GPR137C, ZSCAN30, ADAMTSL3, ACSM2A, BLOC1S6, REXO1L1P, RALGAPA1P1, SLMAP, FBXO15, SZT2,
UBE3A, ANKRD36BP2, ATP9B, CLN5, CCDC144A, ASB3, MYLK3, AC013267.1, TPTEP1, CCDC88A, PPFIA2, YTHDC2, CDC42BPA, SPTLC3, GCC2, NLGN4Y, ODF2L, CFAP54, KIAA1328, PCDH9, FCRL5, IGFL4, FUT9, TACR2, ZC3H11D,
SHPRH, AP000769.1, FAM13C, TTN, CCDC125, ZNF638, CCDC144BP, MORC4, NAPEPLD, MAGI2, SFT2D2, RP11-536C10.3, HTN1, SLC38A6, SOD2, LRRC7, KLRD1, ANKRD36B, VPS13C, CDKL5, ABCA9, ABCC9, ENTPD1, HMGCS1, ARHGAP15,
HSPD1P5, ADGRB3, CYP46A1, PLEKHA5, UNC80, GPC4, OR1L6, ZNF37A, GRIA2, AHI1, DST, AKR1B15, HLA-DQA1, CHD9, PLCB1, CCDC169, DMD, DPY19L2, RALGAPA1, ZNF37BP, BAZ2B, ALPK1, CYP3A5, RAPGEF2, NBEA,
REL, NTRK3, RP11-749H20.3, NAV3, PCLO, PUS7L, ASPA, FANCB, MAB21L3, MROH7, CSMD3, PRKCA, RP11-47I22.4, RB1CC1, CSPG4P12, MCTP2, ANKRD12, HERC1, HACE1, PDE4DIP, SYNE1, BDP1, ABCA6, RGPD6, ZNF483,
PNISR, RASEF, PPIP5K2, AP002962.1, FTO, NAA30, GPR155, TCAF2, ERC2, CPLANE1, RP11-646I6.3, RP11-453N18.1, MYCBP2, GRM5, CEP290, CCDC82, FLRT2, RNPC3, POU2AF1, CENPC, GRIK2, SLC44A1, TBC1D32, CNTNAP3B, TMEM182,
BLTP3B, RYR2, ATM, HECW1, UQCRB, SPATA6L, SMG1P1, CYB5R4, NRXN1, ZBTB20, GABRA2, LRP1B, HEY1, OSTCP8, GPR158, ORC4, KALRN, UBR3, DPY19L2P1, GLB1L3, NDST3, SAMD12, CAPS2, FAM231D, PEG3,
SNX13, ARAP2, PCDHB13, GRIA3, KCNB1, TENT2, RGPD5, FBXL20, SLC4A10, SCN1A, HYDIN2, B4GALNT2, RYR3, DNAJC10, LST1, SMG1, ITIH1, DUSP10, MYSM1, SLC16A7, ZYG11B, EXOC6B, SLC25A16, INTS6, FAM171B,
VPS13B, PARP15, CCDC122, NEGR1, STX8P1, ARHGAP21, ARID4A, DLG2, MPV17L, DELEC1, CD47, KIF27, ERVW-1, TTC34, RPS6KA5, C4orf50, OPHN1, NEMF, PPP1R9A, RIN2, FMN1, CACNB4, RP11-124L9.2, CSMD1, JMJD1C,
GOLGA2P9, ANKS1B, VNN3P, USP33, TFPI, RABGAP1L, TECRL, AKT3, ANKRD20A3P, RP11-307A17.2, MGAT4C, TPH2, CACNA2D1, SUCLG2P4, CCDC30, TAOK1, ZZZ3, SCLT1, PEAK1, RSRP1, PPP1R12A, ALG10B, RP11-556G22.1, ABCA5, PCDHA4
